GO term: equatorial microtubule organizing center
Species: Aspergillus nidulans FGSC A4
Database: Gene Ontology annotations
Description: A microtubule organizing center formed by a band of gamma-tubulin that is recruited to a circumferential band of F-actin at the midpoint of a cell and which nucleates microtubules from the cell division site at the end of mitosis.
Identifier: GO:0000923
Synonyms: EMTOC; equatorial microtubule organising centre
Parent terms: is a microtubule organizing center; part of cell division site
Aspect: cellular component
Evidence codes: IEA electronic annotation

Genes annotated directly (3):
- ANIA_05873 (protein gcpB): is active in, IEA
- mipA: is active in, IEA
- ANIA_04867 (protein gcpC): is active in, IEA
